apolipoprotein A-I binding
Homo sapiens, miEAA, miRPathDB GO Molecular function mature

microRNAs (1):
- hsa-miR-324-5p
